Organism: Homo sapiens
Source: Harmonizome dataset InterPro Predicted Protein Domain Annotations
Set type: protein domain
Association: protein-protein domain associations by sequence similarity to domain signatures
Measurement: association by computational motif search

Genes (17):
GPIHBP1 CD59 LYPD5 LY6H LY6D CD177 PINLYP PLAUR SPACA4 LYPD2 LYPD4 LYPD8 LYPD3 SLURP1 LY6E TEX101 LYNX1

Gene set: CD59 antigen
Link: https://www.ebi.ac.uk/interpro/entry/IPR001526
